PMC10247733-41408 2023 863 MOESM2 ESM.pdf-438-RXRG RXRG
Homo sapiens, Enrichr library Rummagene transcription factors

Study: PMC10247733
Set type: gene sets mined from supplementary tables of open-access papers
Resource: https://rummagene.com/

Genes (38):
- RYBP (RING1 and YY1 binding protein)
- RYK (receptor like tyrosine kinase)
- RYR1 (ryanodine receptor 1)
- RYR2 (ryanodine receptor 2)
- RYR3 (ryanodine receptor 3)
- S100A1 (S100 calcium binding protein A1)
- S100A10 (S100 calcium binding protein A10)
- S100A11 (S100 calcium binding protein A11)
- S100A13 (S100 calcium binding protein A13)
- S100A14 (S100 calcium binding protein A14)
- S100A16 (S100 calcium binding protein A16)
- S100A2 (S100 calcium binding protein A2)
- S100A3 (S100 calcium binding protein A3)
- S100A4 (S100 calcium binding protein A4)
- S100A5 (S100 calcium binding protein A5)
- S100A6 (S100 calcium binding protein A6)
- S100A7 (S100 calcium binding protein A7)
- S100A7A (S100 calcium binding protein A7A)
- S100A7P3 (S100 calcium binding protein A7 pseudogene 3)
- S100A8 (S100 calcium binding protein A8)
- S100A9 (S100 calcium binding protein A9)
- S100B (S100 calcium binding protein B)
- S100G (S100 calcium binding protein G)
- S100PBP (S100P binding protein)
- S100Z (S100 calcium binding protein Z)
- S1PR1 (sphingosine-1-phosphate receptor 1)
- S1PR2 (sphingosine-1-phosphate receptor 2)
- S1PR3 (sphingosine-1-phosphate receptor 3)
- S1PR4 (sphingosine-1-phosphate receptor 4)
- S1PR5 (sphingosine-1-phosphate receptor 5)
- SAA1 (serum amyloid A1)
- SAA2 (serum amyloid A2)
- SAA4 (serum amyloid A4, constitutive)
- SAAL1 (serum amyloid A like 1)
- SAC3D1 (SAC3 domain containing 1)
- SACM1L (SAC1 like phosphatidylinositide phosphatase)
- SACS (sacsin molecular chaperone)
- SAE1 (SUMO1 activating enzyme subunit 1)
